Organism: Mus musculus
Source: Gene Ontology annotations
Aspect: biological process
Evidence codes: IEA electronic annotation; ISO sequence orthology; ISS sequence or structural similarity

Genes annotated directly (1):
- Cdk1 (cyclin dependent kinase 1): involved in, ISS; IEA; ISO

Further genes annotated to more specific terms (9):
- Aurkb (aurora kinase B)
- Becn1 (beclin 1, autophagy related)
- Birc5 (baculoviral IAP repeat-containing 5)
- Cdca8 (cell division cycle associated 8)
- Hnrnpu (heterogeneous nuclear ribonucleoprotein U)
- Incenp (inner centromere protein)
- Kat2b (K(lysine) acetyltransferase 2B)
- Kat5 (K(lysine) acetyltransferase 5)
- Sirt1 (sirtuin 1)

GO term: regulation of attachment of mitotic spindle microtubules to kinetochore
Any process that modulates the frequency, rate or extent of attachment of spindle microtubules to kinetochore involved in mitotic sister chromatid segregation.
Identifier: GO:1902423
Synonyms: regulation of attachment of spindle microtubules to kinetochore involved in mitosis; regulation of attachment of spindle microtubules to kinetochore involved in mitotic sister chromatid segregation; regulation of attachment of spindle microtubules to mitotic chromosome; regulation of mitotic attachment of spindle microtubules to kinetochore
Parent terms: is a regulation of mitotic sister chromatid segregation; is a regulation of attachment of spindle microtubules to kinetochore; is a regulation of metaphase plate congression
Regulates: regulates attachment of mitotic spindle microtubules to kinetochore
Child terms with annotated genes: negative regulation of attachment of mitotic spindle microtubules to kinetochore (1); positive regulation of attachment of mitotic spindle microtubules to kinetochore (8); regulation of lateral attachment of mitotic spindle microtubules to kinetochore (1)
